Organism: Homo sapiens
Source: miEAA, NPInter mature

microRNAs (2):
- hsa-miR-211-5p
- hsa-miR-204-5p

microRNA set: GMEB1
